Set: Ribavirin-Down Sars-Cov-2-S3-3
Species: Homo sapiens
Database: Enrichr library Enrichr Users Contributed Lists 2020
Set type: gene lists contributed by users
Resource: https://maayanlab.cloud/Enrichr

Up-regulated or higher (49):
B2M, BLZF1, BST2, CCL20, CCL5, CIMAP1B, CXCL1, CXCL2, CXCL3, DDX60, DTX3L, EIF2AK2, GBP1, GBP2, GBP3, HERC6, IFI35, IFI44, IFI44L, IFIH1, IFIT1, IFIT1B, IFIT2, IFIT3, IFITM2,
IFITM3, IGFBP1, IRF9, ISG15, ISG20, LAMP3, LAP3, NMI, OASL, PLSCR1, PML, PNPT1, REC8, SAMD9L, SP100, SP110, TDRD7, TRANK1, TRIM14, TRIM21, UBE2L6, USP18, USP41P, XAF1
